Gene list: PMC2742785__F8
Species: Homo sapiens
Database: Harmonizome dataset PFOCR Pathway Figure Associations 2024
Description: Cluster 2 genes significantly overlapped with those in the eicosanoid signaling pathway (P = 4.6E-05) (Pathway Figure Optical Character Recognition, )
Study: PMC2742785
Link: https://pfocr.wikipathways.org/figures/PMC2742785__F8.html
Set type: pathway
Association: protein-pathway associations extracted from figures in published literature
Measurement: association by literature curation

Genes (18):
LTA4H, LTB, PLA2G3, PLA2G5, TBXA2R, GSTP1, GSTZ1, PLA2G2E, PTGS2, PLA2G2F, PTGDS, LTB4R, PLA2G2C, PLCB1, PGF, PGD, PLA2R1, ALOX12B
